sequestering of actin monomers (GO:0042989)
Mus musculus, miEAA, GO Annotations indirect mature

microRNAs (2):
mmu-miR-30a-5p, mmu-miR-30c-5p
